# protein localization to endoplasmic reticulum

Organism: Homo sapiens
Source: Gene Ontology annotations
Aspect: biological process
Evidence codes: IDA direct assay; IGI genetic interaction; IMP mutant phenotype

A process in which a protein is transported to, or maintained in, a location within the endoplasmic reticulum.

Genes annotated directly (8):
- ANK2 (ankyrin 2): involved in, IGI with UniProtKB:Q8C8R3 PMID:15178757
- DDRGK1 (DDRGK domain containing 1): involved in, IDA PMID:32160526
- GABARAPL2 (GABA type A receptor associated protein like 2): involved in, IDA PMID:30990354
- PPP1R15A (protein phosphatase 1 regulatory subunit 15A): involved in, IMP (has input PPP1CA) PMID:12556489
- STING1 (stimulator of interferon response cGAMP interactor 1): involved in, IDA (part of cGAS/STING signaling pathway) PMID:37832545
- UBAC2 (UBA domain containing 2): acts upstream of or within, IDA PMID:23297223
- VAPA (VAMP associated protein A): involved in, IMP PMID:19289470
- YWHAE (tyrosine 3-monooxygenase/tryptophan 5-monooxygenase activation protein epsilon): involved in, IDA (part of negative regulation of toll-like receptor signaling pathway) PMID:35343654

Further genes annotated to more specific terms (12):
OS9, ERLEC1, FREY1, GPAA1, RER1, KDELR2, INSIG2, HSPA5, INSIG1, KDELR3, KDELR1, PDIA2

Identifier: GO:0070972
Synonyms: protein localisation in endoplasmic reticulum; protein localization in endoplasmic reticulum; protein localization in ER
Parent terms: is a protein localization to organelle
Child terms with annotated genes: maintenance of protein localization in endoplasmic reticulum (12)
